Netrin-1 signaling
Homo sapiens, miEAA, miRPathDB Reactome mature

microRNAs (3):
hsa-miR-135a-5p, hsa-miR-33b-5p, hsa-miR-892b
